Organism: Danio rerio
Source: Gene Ontology annotations
Aspect: molecular function
Evidence codes: IBA biological aspect of ancestor; IDA direct assay; IEA electronic annotation; ISS sequence or structural similarity

Genes annotated directly (5):
- cygb1 (cytoglobin 1): enables, IDA PMID:26721561; IEA
- cygb2 (cytoglobin 2): enables, IDA PMID:26721561; IEA
- mb (myoglobin): enables, ISS; IBA
- ngb (neuroglobin): enables, IDA PMID:26721561
- xgb (x globin): enables, IDA PMID:27407144

GO term: nitrite reductase activity
Catalysis of the reaction: nitrite + acceptor = product(s) of nitrate reduction + reduced acceptor.
Identifier: GO:0098809
Parent terms: is a oxidoreductase activity, acting on other nitrogenous compounds as donors
